# Fanconi anemia complementation group W

Organism: Mus musculus
Source: Alliance of Genome Resources disease annotations
Evidence codes: IEA electronic annotation

A Fanconi anemia that has material basis in compound heterozygous mutation in the RFWD3 gene on chromosome 16q23.

Associated genes (1):
- Rfwd3 (ring finger and WD repeat domain 3): implicated via orthology, IEA based on RFWD3 (Hsa)

Identifier: DOID:0060978
Synonyms: FANCW; RFWD3-RELATED CONDITION
Parent terms: is a autosomal recessive disease; is a Fanconi anemia
